# CCZ1

Organism: Homo sapiens
Source: miEAA, miRTarBase mature

microRNAs (2):
hsa-miR-192-5p, hsa-miR-215-5p
